Gene list: GOBP_ACTIVATION_OF_NF_KAPPAB_INDUCING_KINASE_ACTIVITY
Species: Homo sapiens
Database: MSigDB 2026.2.Hs, GO biological process
Description: activation of NF-kappaB-inducing kinase activity
Exact source: GO:0007250

Members (14):
TNFRSF1A, TNFSF15, LTA, TNFRSF10B, LTB, CARD10, LTBR, COPS8, ZFP91, TLR3, CARD14, TNFRSF10A, TLR6, TNFRSF1B
